Relations of Homo sapiens XRCC5 in curated interaction databases, through Pathway Commons

XRCC5 interacts with ABCE1 (IntAct/BioGRID) [PMID 26496610]; ACADVL (HPRD) [PMID 16212417]; ACE2 (BioGRID) [PMID 34709727, 36057605]; ACTB (HPRD) [PMID 16212417]; ACTG1 (HPRD) [PMID 16212417]; ACTG2 (HPRD) [PMID 16212417]; ACTN4 (HPRD) [PMID 16212417]; ACTR6 (IntAct) [PMID 24463511]; ADAR (BioGRID) [PMID 35831314]; ADRM1 (BioGRID) [PMID 35831314]; AGR2 (BioGRID) [PMID 30575818, 31436131]; AHCY (IntAct) [PMID 28877994]; AHSA1 (BioGRID) [PMID 22504172]; AIM2 (IntAct/BioGRID) [PMID 25665578]; AIRE (IntAct) [PMID 20085707]; AKT1S1 (BIND) [PMID 15910003]; ALB (HPRD) [PMID 16212417]; ANLN (BioGRID) [PMID 31586073]; ANO7 (BioGRID) [PMID 32176628]; ANP32B (HPRD) [PMID 16212417]; ANP32E (IntAct) [PMID 24463511]; APEX1 (BioGRID) [PMID 8621488]; APLF (IntAct/DIP/BioGRID) [PMID 17396150, 20098424, 23178593, 26186194, 28514442, 33961781]; APOA1 (BIND) [PMID 15910003]; AR (BioGRID/HPRD) [PMID 15640154, 35785414].
XRCC5 interacts with ARAF (BioGRID) [PMID 29777862]; ARHGAP24 (BioGRID) [PMID 36168627]; ARRB1 (IntAct/BioGRID) [PMID 17620599]; ARRB2 (IntAct/BioGRID) [PMID 17620599]; ASAP3 (IntAct/BioGRID) [PMID 26496610]; ATG13 (BioGRID) [PMID 35271311]; ATG16L1 (BioGRID) [PMID 30196744]; ATM (BIND/BioGRID/HPRD) [PMID 15758953, 15910003, 17171639, 30017584]; ATP1A1 (BioGRID) [PMID 35681168]; ATR (BIND/BioGRID/HPRD) [PMID 15758953]; ATRX (BioGRID) [PMID 23329831]; ATXN3 (BioGRID) [PMID 30455355]; AURKB (BioGRID) [PMID 31586073]; BAG1 (BioGRID) [PMID 34428256]; BAG2 (IntAct) [PMID 18457437]; BAG5 (BioGRID) [PMID 32850835]; BAP1 (BioGRID) [PMID 35446349]; BARD1 (BioGRID) [PMID 18936166, 22990118]; BAX (BIND/BioGRID) [PMID 15910003, 19177010]; BAZ1A (BioGRID) [PMID 21172662]; BBC3 (BIND) [PMID 15910003]; BIN1 (BioGRID/HPRD) [PMID 17671430]; BIRC2 (BIND) [PMID 15910003]; BIRC3 (BIND/BioGRID) [PMID 15910003, 30948266]; BLVRB (BIND) [PMID 15910003].
XRCC5 interacts with BLZF1 (HPRD) [PMID 11739746]; BMI1 (IntAct/BioGRID) [PMID 20668194, 24457600, 34316702]; BRCA1 (BioGRID) [PMID 18936166, 23344954, 26831064]; BRD4 (BioGRID) [PMID 31239290, 32416067]; BRD7 (BioGRID) [PMID 30940648]; BRD8 (IntAct) [PMID 24463511]; BRPF1 (IntAct/BioGRID) [PMID 26496610]; BTF3 (BioGRID) [PMID 33644029]; BTRC (BioGRID) [PMID 36199071]; C17orf49 (IntAct/BioGRID) [PMID 26496610]; C1QBP (BioGRID/HPRD) [PMID 16212417, 22863883]; CARM1 (BioGRID) [PMID 35831314]; CBL (IntAct/BioGRID) [PMID 26496610, 36470425]; CBX1 (HPRD) [PMID 17158748]; CBX5 (HPRD) [PMID 17158748]; CCDC8 (BioGRID) [PMID 24711643]; CCND1 (BIND) [PMID 15910003]; CCNF (BioGRID) [PMID 33729478, 36114006]; CD209 (BIND) [PMID 15910003]; CD40 (BioGRID/HPRD) [PMID 10514012]; CD81 (IntAct) [PMID 26212323]; CD82 (BIND) [PMID 15910003]; CDC16 (BioGRID) [PMID 21988832]; CDC42EP5 (BIND) [PMID 15910003]; CDH1 (IntAct/BioGRID/HPRD) [PMID 16212417].
XRCC5 interacts with CDK2 (BioGRID) [PMID 21319273]; CDK5RAP1 (IntAct/BioGRID) [PMID 28514442, 33961781]; CDK7 (BioGRID) [PMID 36042349]; CEBPA (IntAct/BioGRID/HPRD) [PMID 16490787]; CENPA (IntAct/DIP/BioGRID) [PMID 20080577]; CEP128 (IntAct/BioGRID) [PMID 26496610]; CEP63 (IntAct) [PMID 35709258]; CFTR (IntAct/BioGRID) [PMID 26618866, 29924966, 31324722, 36012204]; CHAF1A (DIP/BioGRID) [PMID 20080577, 21209461]; CHAF1B (DIP) [PMID 20080577]; CHD1L (IntAct/DIP/BioGRID) [PMID 19661379, 19666485]; CHD3 (BioGRID) [PMID 28977666]; CHD4 (BioGRID) [PMID 28977666]; CHEK1 (BioGRID) [PMID 12756247]; CHEK2 (IntAct/BioGRID) [PMID 15668230, 23178491]; CHMP4C (BioGRID) [PMID 31586073]; CHRAC1 (BioGRID) [PMID 21172662]; CIC (BioGRID) [PMID 29844126]; CIT (BioGRID) [PMID 31586073]; CLEC4D (BioGRID) [PMID 34709727]; CLEC4E (BioGRID) [PMID 34709727]; CLIC1 (BioGRID) [PMID 35831314]; CLU (BIND) [PMID 15910003]; CMTR1 (BioGRID) [PMID 30320910]; CNGB3 (BIND) [PMID 15910003].
XRCC5 interacts with CNOT3 (BIND) [PMID 15910003]; COIL (IntAct/BioGRID) [PMID 21070772]; COX6B1 (IntAct/BioGRID) [PMID 26496610]; CRY1 (BioGRID) [PMID 25756610]; CSDE1 (BioGRID) [PMID 22863883]; CSE1L (BioGRID) [PMID 35831314]; CSNK2A1 (IntAct/BioGRID) [PMID 20711232]; CSTF3 (BIND) [PMID 15910003]; CTNNA1 (HPRD) [PMID 16212417]; CTNNB1 (BioGRID/HPRD) [PMID 16212417, 27684187, 35831314]; CTSD (BIND) [PMID 15910003]; CTSL (BioGRID) [PMID 34709727]; CTTN (IntAct) [PMID 28877994]; CUL2 (BioGRID) [PMID 22863883]; CUL3 (IntAct/BioGRID) [PMID 21145461, 35563538]; CUL7 (BioGRID) [PMID 24711643]; CYLD (BioGRID) [PMID 31067453]; CYREN (BioGRID) [PMID 30017584]; CYTH2 (BIND) [PMID 15910003]; DCLRE1C (BioGRID) [PMID 16857680, 31900314]; DCPS (BioGRID) [PMID 29478914]; DDB1 (BioGRID) [PMID 28035050]; DDB2 (BIND/BioGRID) [PMID 15910003, 28035050]; DDRGK1 (BioGRID) [PMID 32807901]; DDX17 (IntAct/DIP/BioGRID) [PMID 20080577, 21679440].
XRCC5 interacts with DDX21 (HPRD) [PMID 17158748]; DDX39B (BioGRID) [PMID 35973989]; DDX3X (DIP) [PMID 20080577]; DDX5 (DIP) [PMID 20080577]; DEK (HPRD) [PMID 17158748]; DERL1 (BioGRID) [PMID 28137758]; DGCR8 (BioGRID) [PMID 34188037]; DHX9 (BioGRID) [PMID 14704337, 15723802, 21679440, 35831314]; DIAPH1 (BioGRID) [PMID 35831314]; DLD (IntAct/BioGRID) [PMID 29128334]; DLG2 (BIND) [PMID 15910003]; DMAP1 (IntAct) [PMID 24463511]; DNAJC9 (BioGRID) [PMID 33957083]; DNM1L (IntAct/BioGRID) [PMID 29128334]; DNMBP (BioGRID) [PMID 22863883]; DOT1L (BioGRID) [PMID 35850772]; DPP9 (BIND) [PMID 15910003]; DSP (DIP) [PMID 20080577]; DTX2 (BioGRID) [PMID 32937373]; DTX3 (BioGRID) [PMID 33403043]; DUX4 (IntAct/BioGRID) [PMID 26816005]; DYNC1H1 (BioGRID) [PMID 22939629]; DYNC1I2 (IntAct/BioGRID) [PMID 26496610]; E2F1 (BIND) [PMID 12808131]; E2F3 (IntAct) [PMID 22157815].
XRCC5 interacts with EBAG9 (BIND) [PMID 15910003]; ECT2 (BioGRID) [PMID 22990118, 31586073]; EED (BioGRID) [PMID 24457600]; EFTUD2 (BioGRID) [PMID 28515276]; EGFR (BioGRID) [PMID 24797263]; EHD1 (BIND) [PMID 15910003]; EHF (BioGRID) [PMID 15075319]; EIF2S1 (BioGRID/HPRD) [PMID 11739746, 35831314]; EIF2S2 (BioGRID/HPRD) [PMID 11739746, 35831314]; EIF2S3 (BioGRID) [PMID 35831314]; EIF3J (BioGRID) [PMID 22863883]; EIF4A1 (DIP) [PMID 20080577]; EIF4B (BioGRID) [PMID 22863883]; ELF3 (BioGRID) [PMID 15075319]; EMC9 (BioGRID) [PMID 35271311]; ENPP2 (BIND) [PMID 15910003]; EP300 (BioGRID) [PMID 29049411, 30110629, 33742100]; EP400 (IntAct) [PMID 24463511]; EPAS1 (BioGRID) [PMID 35031618]; EPC1 (IntAct) [PMID 24463511]; EPC2 (IntAct) [PMID 24463511]; ERCC1 (BIND) [PMID 15910003]; ERCC2 (BIND) [PMID 15910003]; ERCC6 (BioGRID) [PMID 26030138, 31722399]; ERF (IntAct/BioGRID) [PMID 26496610].
XRCC5 interacts with ERG (IntAct/BioGRID) [PMID 21575865]; ESR1 (BioGRID) [PMID 16794079, 33731348]; ESR2 (BioGRID) [PMID 29509190]; ETS1 (IntAct) [PMID 21575865]; ETV1 (IntAct) [PMID 21575865]; EWSR1 (BioGRID) [PMID 24999758]; EXT1 (BIND) [PMID 15910003]; EZH2 (BioGRID) [PMID 36517590]; FANCD2 (BioGRID) [PMID 31180492]; FBP1 (BioGRID) [PMID 32041737]; FGF4 (BIND) [PMID 15910003]; FGFR1 (BIND) [PMID 15910003]; FLI1 (BIND) [PMID 15910003]; FLNA (DIP) [PMID 20080577]; FLRT1 (BIND) [PMID 15910003]; FMNL1 (BioGRID) [PMID 23182705]; FMO1 (IntAct) [PMID 16490787]; FN1 (IntAct/BioGRID) [PMID 19738201]; FNDC3A (BioGRID) [PMID 32963011]; FOSB (BIND) [PMID 15910003]; FOSL1 (BIND) [PMID 15910003]; FOXO1 (BioGRID) [PMID 36964488]; FURIN (BioGRID) [PMID 34709727]; FUT3 (BIND) [PMID 15910003]; FZR1 (BioGRID) [PMID 33306668].
XRCC5 interacts with GABARAP (IntAct) [PMID 20562859]; GABARAPL2 (IntAct) [PMID 20562859]; GAL (BIND) [PMID 15910003]; GANAB (BioGRID) [PMID 22863883]; GATA4 (IntAct/BioGRID) [PMID 35140242]; GDF15 (BIND) [PMID 15910003]; GEMIN5 (BioGRID) [PMID 35831314]; GIPC1 (BIND) [PMID 15910003]; GOLGA4 (BioGRID) [PMID 35831314]; GOLGA5 (IntAct/BioGRID) [PMID 26496610]; GOLPH3 (IntAct) [PMID 24485452]; GPI (BIND) [PMID 15910003]; GRK5 (BioGRID) [PMID 22952844]; GSTP1 (BIND) [PMID 15910003]; GTF2E2 (BIND) [PMID 15910003]; GTF2H1 (BIND) [PMID 15910003]; GZMA (BioGRID) [PMID 16440001]; GZMB (BioGRID) [PMID 8760815]; H1-1 (HPRD) [PMID 17158748]; H1-2 (HPRD) [PMID 17158748]; H2AC1 (DIP) [PMID 23396353]; H2AC11 (IntAct) [PMID 24463511]; H2AC13 (IntAct) [PMID 24463511]; H2AC15 (IntAct) [PMID 24463511]; H2AC16 (IntAct) [PMID 24463511].
XRCC5 interacts with H2AC17 (IntAct) [PMID 24463511]; H2AC18 (DIP) [PMID 19666485]; H2AC19 (DIP) [PMID 19666485]; H2AC25 (DIP) [PMID 19666485]; H2AC4 (BioGRID) [PMID 27248496]; H2AC8 (BioGRID) [PMID 27248496]; H2AX (IntAct/DIP/BioGRID/HPRD) [PMID 17158748, 18406329, 19666485, 20085707, 21679440]; H2AZ1 (IntAct/DIP/BioGRID) [PMID 19666485, 24463511, 35271311]; H2BC10 (IntAct/BioGRID/HPRD) [PMID 17158748, 24463511, 34079125]; H2BC12 (DIP) [PMID 19666485]; H2BC13 (DIP) [PMID 23396353]; H2BC21 (BioGRID) [PMID 35271311]; H2BC3 (DIP/BioGRID) [PMID 19666485, 27248496]; H2BC4 (IntAct/BioGRID/HPRD) [PMID 17158748, 24463511, 34079125]; H2BC6 (IntAct/BioGRID/HPRD) [PMID 17158748, 24463511, 34079125]; H2BC7 (IntAct/BioGRID/HPRD) [PMID 17158748, 24463511, 34079125]; H2BC8 (IntAct/BioGRID/HPRD) [PMID 17158748, 24463511, 34079125]; H3-3A (DIP/BioGRID/HPRD) [PMID 17158748, 19666485, 20504901, 36089195]; H3-3B (DIP/BioGRID/HPRD) [PMID 17158748, 19666485, 20504901, 36089195]; H3C1 (IntAct/DIP/BioGRID) [PMID 20080577, 20504901, 24463511, 26527279, 29568061, 34079125 and 1 more]; H3C10 (IntAct/DIP/BioGRID) [PMID 20080577, 20504901, 24463511, 26527279, 29568061, 34079125 and 1 more]; H3C11 (IntAct/DIP/BioGRID) [PMID 20080577, 20504901, 24463511, 26527279, 29568061, 34079125 and 1 more]; H3C12 (IntAct/DIP/BioGRID) [PMID 20080577, 20504901, 24463511, 26527279, 29568061, 34079125 and 1 more]; H3C2 (IntAct/DIP/BioGRID) [PMID 20080577, 20504901, 24463511, 26527279, 29568061, 34079125 and 1 more]; H3C3 (IntAct/DIP/BioGRID) [PMID 20080577, 20504901, 24463511, 26527279, 29568061, 34079125 and 1 more].
XRCC5 interacts with H3C4 (IntAct/DIP/BioGRID) [PMID 20080577, 20504901, 24463511, 26527279, 29568061, 34079125 and 1 more]; H3C6 (IntAct/DIP/BioGRID) [PMID 20080577, 20504901, 24463511, 26527279, 29568061, 34079125 and 1 more]; H3C7 (IntAct/DIP/BioGRID) [PMID 20080577, 20504901, 24463511, 26527279, 29568061, 34079125 and 1 more]; H3C8 (IntAct/DIP/BioGRID) [PMID 20080577, 20504901, 24463511, 26527279, 29568061, 34079125 and 1 more]; H4C1 (IntAct/BioGRID) [PMID 24463511, 27248496, 30804502]; H4C11 (IntAct/BioGRID) [PMID 24463511, 27248496, 30804502]; H4C12 (IntAct/BioGRID) [PMID 24463511, 27248496, 30804502]; H4C13 (IntAct/BioGRID) [PMID 24463511, 27248496, 30804502]; H4C14 (IntAct/BioGRID) [PMID 24463511, 27248496, 30804502]; H4C15 (IntAct/BioGRID) [PMID 24463511, 27248496, 30804502]; H4C16 (IntAct/BioGRID) [PMID 24463511, 27248496, 30804502]; H4C2 (IntAct/BioGRID) [PMID 24463511, 27248496, 30804502]; H4C3 (IntAct/BioGRID) [PMID 24463511, 27248496, 30804502]; H4C4 (IntAct/BioGRID) [PMID 24463511, 27248496, 30804502]; H4C5 (IntAct/BioGRID) [PMID 24463511, 27248496, 30804502]; H4C6 (IntAct/BioGRID) [PMID 24463511, 27248496, 30804502]; H4C8 (IntAct/BioGRID) [PMID 24463511, 27248496, 30804502]; H4C9 (IntAct/BioGRID) [PMID 24463511, 27248496, 30804502]; HAT1 (DIP) [PMID 20080577]; HBB (BIND) [PMID 15910003]; HBE1 (BIND) [PMID 15910003]; HDAC1 (HPRD) [PMID 17158748]; HDAC2 (BioGRID) [PMID 30737378]; HDAC5 (BioGRID) [PMID 21081666]; HDAC6 (BioGRID) [PMID 23703321].
XRCC5 interacts with HDGF (IntAct/BioGRID) [PMID 21907836]; HDLBP (BioGRID/HPRD) [PMID 15723802, 35831314, 36244648]; HERPUD1 (BIND) [PMID 15910003]; HEXIM1 (BioGRID) [PMID 29845934, 35831314]; HEY1 (BIND) [PMID 15910003]; HIF1A (BioGRID) [PMID 15272235, 35031618]; HJURP (DIP) [PMID 20080577]; HMBOX1 (IntAct) [PMID 23685356]; HMGA1 (BioGRID) [PMID 35271311]; HMGA2 (BioGRID) [PMID 35831314, 36835656]; HMGN4 (BioGRID) [PMID 33961781]; HMGN5 (BioGRID) [PMID 35271311]; HNF4A (BIND) [PMID 14988562]; HNRNPA1 (BioGRID) [PMID 22446626]; HNRNPC (BioGRID) [PMID 14704337]; HNRNPD (BioGRID) [PMID 26318153]; HNRNPL (BioGRID) [PMID 28611215]; HNRNPU (DIP) [PMID 20080577]; HOXB7 (IntAct/BioGRID/HPRD) [PMID 17308091]; HOXC4 (BioGRID/HPRD) [PMID 12672812]; HSD17B10 (IntAct/BioGRID) [PMID 29128334]; HSF1 (BioGRID/HPRD) [PMID 9325337, 36339263]; HSP90AA1 (HPRD) [PMID 16212417]; HSPA1A (HPRD) [PMID 16212417]; HSPA1B (HPRD) [PMID 16212417].
XRCC5 interacts with HSPA4 (BioGRID) [PMID 22863883]; HSPA5 (HPRD) [PMID 16212417]; HSPA6 (HPRD) [PMID 17158748]; HSPA8 (BioGRID) [PMID 32687490]; HSPA9 (HPRD) [PMID 16212417]; HSPB1 (IntAct/BioGRID) [PMID 25277244]; HSPD1 (HPRD) [PMID 16212417]; HUWE1 (BioGRID) [PMID 25147182]; HYOU1 (BioGRID) [PMID 22863883]; ICAM1 (BIND/BioGRID) [PMID 15910003, 23463506]; IER2 (BIND) [PMID 15910003]; IFFO1 (IntAct) [PMID 31548606]; IFI16 (IntAct/BioGRID) [PMID 25665578, 31665637]; IFITM3 (BioGRID) [PMID 34709727]; IGF2 (BIND) [PMID 15910003]; IGF2-AS (BIND) [PMID 15910003]; IGF2R (IntAct/BioGRID) [PMID 26496610]; IGSF8 (BioGRID) [PMID 23463506]; IKBKG (BioGRID) [PMID 31932854]; IL11 (BIND) [PMID 15910003]; ILF2 (BioGRID) [PMID 17389650, 35831314]; ILF3 (BioGRID/HPRD) [PMID 11739746, 35831314]; ING3 (IntAct) [PMID 24463511]; INSR (BIND) [PMID 15910003]; IPO9 (IntAct) [PMID 24463511].
XRCC5 interacts with IRF2 (IntAct/BioGRID) [PMID 30833792]; ISG15 (BioGRID) [PMID 16009940]; ITFG1 (BioGRID) [PMID 25437307]; ITGA4 (BioGRID) [PMID 22623428]; JUN (IntAct) [PMID 25609649]; JUNB (BIND) [PMID 15910003]; JUND (BIND) [PMID 15910003]; JUP (BioGRID) [PMID 22863883, 35831314]; KARS1 (BioGRID) [PMID 35831314]; KAT2A (BIND/BioGRID) [PMID 9488450, 9488451]; KAT2B (HPRD) [PMID 19303849]; KAT5 (IntAct) [PMID 24463511]; KATNIP (IntAct) [PMID 26714646]; KCND3 (BioGRID) [PMID 17725712]; KCNJ14 (BIND) [PMID 15910003]; KCTD9 (BioGRID) [PMID 36055981]; KDM2B (BioGRID) [PMID 29985131]; KIF14 (BioGRID) [PMID 31586073]; KIF20A (BioGRID) [PMID 31586073]; KIF23 (BioGRID) [PMID 31586073]; KIF5B (BioGRID) [PMID 35831314]; KLK3 (BIND) [PMID 15910003]; KRAS (BioGRID) [PMID 27684187]; KRT1 (HPRD) [PMID 16212417]; KRT18 (HPRD) [PMID 16212417].
XRCC5 interacts with KRT8 (HPRD) [PMID 16212417]; KRT9 (HPRD) [PMID 16212417]; L1TD1 (IntAct) [PMID 25702638]; LAMTOR1 (IntAct/BioGRID) [PMID 26496610]; LARP7 (BioGRID) [PMID 26725010, 29845934]; LCK (IntAct/BioGRID) [PMID 31980649]; LENG1 (BIND) [PMID 15910003]; LENG8 (BIND) [PMID 15910003]; LENG9 (BIND) [PMID 15910003]; LIG1 (BIND) [PMID 15910003]; LIG3 (BioGRID) [PMID 12897160]; LIG4 (IntAct/BioGRID/HPRD) [PMID 10757784, 15520013, 26774286, 31548606, 35831314]; LILRA3 (HPRD) [PMID 17158748]; LIMS1 (IntAct/BioGRID) [PMID 26496610]; LIN28A (IntAct) [PMID 34816099]; LINC01554 (BioGRID) [PMID 30809309]; LMNA (HPRD) [PMID 16212417]; LMNB2 (BIND) [PMID 15910003]; LMO1 (BIND) [PMID 15910003]; LMO7 (DIP) [PMID 20080577]; LRRC31 (BioGRID) [PMID 33005030]; LRRK2 (IntAct) [PMID 31046837]; LRWD1 (BioGRID) [PMID 31160578]; MACROD1 (BioGRID) [PMID 25735744]; MACROH2A1 (BioGRID/HPRD) [PMID 17158748].
XRCC5 interacts with MAP1LC3B (IntAct) [PMID 20562859]; MAP3K6 (IntAct/BioGRID) [PMID 26496610]; MAPT (IntAct) [PMID 35063084]; MAST3 (IntAct/BioGRID) [PMID 25852190]; MATR3 (BioGRID) [PMID 35831314]; MAX (BioGRID) [PMID 35831314]; MCM2 (BioGRID) [PMID 25963833]; MDC1 (BioGRID/HPRD) [PMID 15377652, 35831314]; MECOM (BioGRID) [PMID 23858473]; MEN1 (BIND/BioGRID) [PMID 15910003, 35850772]; MEPCE (BioGRID) [PMID 29845934]; METTL14 (IntAct/BioGRID) [PMID 29507755]; MIB2 (IntAct/BioGRID) [PMID 26496610]; MITD1 (IntAct/BioGRID) [PMID 26496610]; MME (IntAct/BioGRID) [PMID 17342744]; MMP1 (BIND) [PMID 15910003]; MORF4L1 (IntAct) [PMID 24463511]; MORF4L2 (IntAct) [PMID 24463511]; MPDZ (IntAct/BioGRID) [PMID 26496610]; MRE11 (BioGRID) [PMID 35831314]; MRGBP (IntAct) [PMID 24463511]; MRPL23 (BIND) [PMID 15910003]; MSH2 (BioGRID) [PMID 22863883]; MSH5 (IntAct/BioGRID) [PMID 26496610]; MSH6 (BioGRID) [PMID 21075794].
XRCC5 interacts with MSX2 (BioGRID/HPRD) [PMID 12145306, 12145310]; MTF1 (BioGRID) [PMID 28416769]; MTUS1 (BIND) [PMID 15910003]; MYADM (BIND) [PMID 15910003]; MYC (BIND/IntAct/BioGRID) [PMID 15910003, 17314511, 29467282, 35013218, 36424410]; MYCN (BioGRID) [PMID 35013218]; NAA15 (IntAct/BioGRID) [PMID 12145306, 26496610, 35831314]; NAA40 (BioGRID) [PMID 33916271]; NANOG (BioGRID) [PMID 26687479]; NAP1L1 (IntAct) [PMID 24463511]; NAPA (IntAct) [PMID 28877994]; NAPG (IntAct) [PMID 28877994]; NARS1 (BioGRID) [PMID 22863883]; NASP (DIP) [PMID 20080577]; NBN (BIND/BioGRID/HPRD) [PMID 15758953, 35831314]; NCAM1 (BIND) [PMID 15910003]; NCBP2 (IntAct) [PMID 32960270]; NCL (BioGRID) [PMID 22863883, 35831314]; NCOA3 (IntAct/BioGRID) [PMID 26496610]; NCOA6 (BioGRID/HPRD) [PMID 10823961, 12519782, 35831314]; NDN (IntAct/BioGRID) [PMID 32529326]; NDRG1 (HPRD) [PMID 17220478]; NDST1 (IntAct/BioGRID) [PMID 26496610]; NDUFA3 (BIND) [PMID 15910003]; NEIL3 (BioGRID) [PMID 31980815].
XRCC5 interacts with NEK7 (IntAct/BioGRID) [PMID 32707033]; NF2 (BioGRID) [PMID 26549023]; NFATC1 (BioGRID) [PMID 27637333]; NFATC2 (BioGRID) [PMID 27637333]; NFIB (IntAct/BioGRID) [PMID 26496610]; NFKB2 (IntAct) [PMID 14743216]; NFX1 (BioGRID) [PMID 31059266]; NFYA (BioGRID) [PMID 35831314]; NFYB (BioGRID) [PMID 35831314]; NFYC (BioGRID) [PMID 35831314]; NGB (BioGRID) [PMID 31405213]; NHEJ1 (IntAct/BioGRID) [PMID 18064046, 21349273, 26774286, 30017584, 31548606]; NINL (BioGRID) [PMID 26485645]; NIPSNAP2 (HPRD) [PMID 16212417]; NKX2-1 (BioGRID) [PMID 28192407]; NKX2-5 (IntAct/BioGRID) [PMID 35140242]; NOS2 (BioGRID) [PMID 23438482]; NPM1 (DIP/BioGRID) [PMID 20080577, 35831314]; NR1H4 (IntAct/BioGRID) [PMID 19833092]; NR2C2 (BioGRID) [PMID 30463901]; NR2F6 (BIND) [PMID 15910003]; NR4A1 (BioGRID) [PMID 28431397]; NTRK1 (BioGRID) [PMID 25921289]; NUCKS1 (BioGRID) [PMID 35271311]; NUDCD2 (BioGRID) [PMID 32665550].
XRCC5 interacts with NUP98 (BIND) [PMID 15910003]; NUPR1 (BioGRID) [PMID 32780723]; OAZ1 (BIND) [PMID 15910003]; OBSL1 (BioGRID) [PMID 24711643]; OPTN (BioGRID) [PMID 33545068]; ORC1 (BioGRID) [PMID 12393188, 31160578]; ORC2 (BioGRID/HPRD) [PMID 12393188, 15910003, 35831314]; ORC3 (BioGRID) [PMID 15910003]; ORC4 (BioGRID) [PMID 15910003, 35831314]; ORC6 (BioGRID) [PMID 15910003]; OTUB1 (IntAct) [PMID 26752685]; OVOL2 (BioGRID) [PMID 35896951]; PAF1 (BioGRID) [PMID 22939629]; PAGE4 (BioGRID) [PMID 32698014]; PAK4 (IntAct) [PMID 29100370]; PARP1 (IntAct/DIP/BioGRID/HPRD) [PMID 10400681, 12519782, 14734561, 15640154, 16490787, 16794079 and 16 more]; PARP2 (DIP) [PMID 19666485]; PAXX (IntAct/DIP/BioGRID) [PMID 25574025, 30017584, 31548606]; PBK (BIND) [PMID 15910003]; PC (BIND) [PMID 15910003]; PCBP1 (BioGRID) [PMID 27684187, 35102251]; PCDH7 (IntAct/BioGRID) [PMID 26496610, 36762613]; PCGF1 (BioGRID) [PMID 29985131]; PCNA (BioGRID/HPRD) [PMID 11239001, 12171929, 12393188, 35831314]; PDX1 (BioGRID) [PMID 16166097].
XRCC5 interacts with PDZD8 (BioGRID) [PMID 35271311]; PEAK1 (IntAct/BioGRID) [PMID 26496610]; PELI1 (BioGRID) [PMID 30987826]; PENK (BIND) [PMID 15910003]; PFDN6 (HPRD) [PMID 12145312]; PGR (IntAct/BioGRID) [PMID 10750018, 33846359]; PHB1 (BioGRID) [PMID 27025967]; PHF1 (BioGRID) [PMID 18385154]; PHF14 (HPRD) [PMID 17158748]; PHGDH (IntAct) [PMID 28877994]; PHIP (BioGRID) [PMID 29089422, 31911655]; PHRF1 (BioGRID) [PMID 25855964]; PIAS4 (IntAct) [PMID 19779455]; PIH1D1 (BioGRID) [PMID 28515276]; PIN1 (BIND) [PMID 15910003]; PIP4K2A (BioGRID) [PMID 35831314]; PIPOX (HPRD) [PMID 16212417]; PLCB3 (BioGRID) [PMID 22863883]; PLEKHA4 (BioGRID) [PMID 31091453]; PLEKHA7 (IntAct) [PMID 28877994]; PLEKHB1 (BIND) [PMID 15910003]; PNKP (BIND/BioGRID) [PMID 15385968, 15910003]; POLA1 (BioGRID/HPRD) [PMID 12393188]; POLD1 (HPRD) [PMID 12393188]; POLE (HPRD) [PMID 12393188].
XRCC5 interacts with POLE3 (BioGRID) [PMID 21172662]; POLR2A (BioGRID/HPRD) [PMID 12391174, 15640154]; POLR2D (BioGRID) [PMID 12393188]; POLR2E (BioGRID/HPRD) [PMID 12393188, 16212417]; POLR2H (BioGRID) [PMID 35831314]; POU2AF1 (HPRD) [PMID 12672812]; POU2F1 (BioGRID) [PMID 11279128, 12393188, 12672812, 27465491]; PPA1 (HPRD) [PMID 19303849]; PPARG (BioGRID) [PMID 18809223]; PPIE (BioGRID) [PMID 27684187]; PPM1A (IntAct/BioGRID) [PMID 26496610]; PPM1G (IntAct/BioGRID) [PMID 28330616, 35271311]; PPP6C (BioGRID) [PMID 27684187]; PRC1 (BioGRID) [PMID 31586073]; PRCP (BIND) [PMID 15910003]; PRDM16 (BioGRID) [PMID 30462309]; PRIM1 (BioGRID) [PMID 12393188]; PRKACB (BioGRID) [PMID 34244791]; PRKDC (BIND/IntAct/DIP/BioGRID/HPRD) [PMID 9312071, 10207052, 10446239, 10750018, 11739746, 12393188 and 29 more]; PRKN (IntAct/BioGRID) [PMID 25959826, 35256949, 35509820]; PRMT1 (BioGRID) [PMID 34728620]; PRMT3 (BioGRID) [PMID 22863883, 35831314]; PRMT5 (HPRD) [PMID 17158748]; PRNP (IntAct/BioGRID) [PMID 29791485]; PRPF8 (BioGRID) [PMID 28515276].
XRCC5 interacts with PSCA (BIND) [PMID 15910003]; PSMA3 (BioGRID) [PMID 22079093]; PSMC4 (BIND) [PMID 15910003]; PTBP3 (IntAct) [PMID 22575643]; PTEN (BioGRID) [PMID 31685992]; PTER (BioGRID) [PMID 22939629]; PVT1 (BIND) [PMID 15910003]; PXN (BIND) [PMID 15163412]; PYGM (BIND) [PMID 15910003]; PYHIN1 (IntAct/BioGRID) [PMID 25665578]; QPCTL (BIND) [PMID 15910003]; RAD23A (BioGRID) [PMID 19013454]; RAD50 (BioGRID) [PMID 35831314]; RAF1 (BioGRID) [PMID 36244648]; RAN (HPRD) [PMID 17158748]; RARA (IntAct/BioGRID) [PMID 25303530, 35831314]; RASGRP2 (BIND) [PMID 15910003]; RBBP4 (DIP) [PMID 20080577]; RBBP7 (DIP) [PMID 20080577]; RBL1 (BIND) [PMID 15910003]; RBM14 (BioGRID/HPRD) [PMID 11443112, 35831314]; RBM39 (BioGRID) [PMID 16051665, 28302793]; RBPJ (BioGRID) [PMID 36129980]; RC3H1 (BioGRID) [PMID 30209976]; RC3H2 (BioGRID) [PMID 30209976].
XRCC5 interacts with RCC1 (HPRD) [PMID 17158748]; RECQL (IntAct/DIP) [PMID 23396353]; RECQL4 (BioGRID) [PMID 29229926]; RELA (BIND) [PMID 15910003]; RFC1 (BioGRID) [PMID 12393188, 26344197]; RFC4 (BioGRID) [PMID 35831314]; RIOX2 (BioGRID) [PMID 35831314]; RNF113A (BioGRID) [PMID 35819319]; RNF123 (BioGRID) [PMID 29676528]; RNF126 (BioGRID) [PMID 27895153]; RNF146 (BioGRID) [PMID 21825151]; RNF2 (BioGRID) [PMID 24457600, 29985131]; RNF31 (BioGRID) [PMID 27545878]; RNF4 (BioGRID) [PMID 29180619]; RNF8 (IntAct/DIP/BioGRID) [PMID 22266820]; ROCK1 (IntAct/BioGRID) [PMID 26496610]; RPA1 (BioGRID) [PMID 24332808, 35831314]; RPA2 (BioGRID) [PMID 24332808, 35831314]; RPA3 (IntAct/DIP/BioGRID) [PMID 19666485, 24332808, 24981860]; RPL24 (BioGRID) [PMID 22863883]; RPN1 (IntAct) [PMID 28877994]; RPRD1B (IntAct) [PMID 28877994]; RPS27A (DIP) [PMID 22266820]; RPS6KB2 (BioGRID) [PMID 25324306]; RPS9 (BIND) [PMID 15910003].
XRCC5 interacts with RPSA (IntAct) [PMID 28877994]; RRBP1 (IntAct) [PMID 28877994]; RRM1 (BIND) [PMID 15910003]; RRM2B (BIND) [PMID 15910003]; RSPRY1 (IntAct) [PMID 28877994]; RTEL1 (IntAct/BioGRID) [PMID 26496610]; RUFY1 (BioGRID) [PMID 36282215]; RUNX2 (BioGRID/HPRD) [PMID 12145306, 12145311]; RUVBL1 (IntAct/DIP) [PMID 20080577, 24463511]; RUVBL2 (IntAct/DIP/BioGRID) [PMID 20080577, 24463511, 35271311]; RYK (IntAct/BioGRID) [PMID 35384245]; S100A14 (IntAct/BioGRID) [PMID 24981860]; SAFB (IntAct/BioGRID) [PMID 28877994, 35831314]; SAMHD1 (BioGRID) [PMID 22863883]; SAR1B (BioGRID) [PMID 35271311]; SARS2 (BIND) [PMID 15910003]; SBDS (BioGRID) [PMID 19602484]; SCARA5 (BIND) [PMID 15910003]; SCARB2 (IntAct/BioGRID) [PMID 30833792]; SCARNA22 (BioGRID) [PMID 22751105]; SDC4 (IntAct) [PMID 28877994]; SEC13 (IntAct) [PMID 28877994]; SEC23A (IntAct) [PMID 28877994]; SEC23B (IntAct) [PMID 28877994]; SEC24C (IntAct) [PMID 28877994].
XRCC5 interacts with SEH1L (IntAct) [PMID 28877994]; SEMA7A (IntAct) [PMID 28877994]; SENP3 (BioGRID) [PMID 26511642]; SEPHS1 (IntAct) [PMID 28877994]; SEPTIN2 (IntAct) [PMID 28877994]; SEPTIN7 (IntAct) [PMID 28877994]; SERPINH1 (IntAct) [PMID 28877994]; SET (IntAct/HPRD) [PMID 16212417, 28877994]; SETD1A (IntAct) [PMID 28877994]; SF1 (BIND/IntAct/BioGRID) [PMID 15910003, 22863883, 28877994]; SFPQ (IntAct) [PMID 28877994]; SGF29 (IntAct) [PMID 28877994]; SGO1 (HPRD) [PMID 16541024]; SGTA (IntAct) [PMID 28877994]; SH3GL1 (IntAct) [PMID 28877994]; SH3KBP1 (IntAct) [PMID 28877994]; SHKBP1 (IntAct) [PMID 28877994]; SHLD2 (IntAct) [PMID 29789392]; SIGLEC12 (BIND) [PMID 15910003]; SIPA1L3 (IntAct) [PMID 28877994]; SIRT6 (BioGRID) [PMID 20157594, 34244565]; SIRT7 (BioGRID) [PMID 22586326]; SLBP (IntAct) [PMID 28877994]; SLC1A2 (BIND) [PMID 15910003]; SLC25A1 (BioGRID) [PMID 27684187].
XRCC5 interacts with SLC3A2 (BIND) [PMID 15910003]; SLC6A5 (BIND) [PMID 15910003]; SLX4IP (BioGRID) [PMID 34187905]; SMAD3 (BioGRID) [PMID 35831314]; SMARCA5 (BioGRID) [PMID 21172662]; SMARCAD1 (BioGRID) [PMID 21549307]; SMN1 (IntAct) [PMID 28877994]; SMN2 (IntAct) [PMID 28877994]; SMTN (IntAct) [PMID 28877994]; SMURF1 (BioGRID) [PMID 23184937]; SMYD5 (IntAct/BioGRID) [PMID 26496610]; SNRNP70 (IntAct) [PMID 28877994]; SNRPA (BIND) [PMID 15910003]; SNRPD2 (BIND/BioGRID) [PMID 15910003, 35831314]; SNUPN (IntAct/BioGRID) [PMID 26496610]; SNW1 (IntAct) [PMID 28877994]; SNX9 (IntAct) [PMID 28877994]; SOD1 (IntAct/BioGRID) [PMID 29128334]; SORBS1 (IntAct) [PMID 28877994]; SORBS2 (IntAct) [PMID 28877994]; SOX2 (IntAct/BioGRID) [PMID 21280222, 23667531, 35140242]; SPI1 (BIND/IntAct) [PMID 15910003, 21575865]; SPINT1 (IntAct) [PMID 28877994]; SPTA1 (BioGRID) [PMID 16889989]; SPTAN1 (IntAct) [PMID 28877994].
XRCC5 interacts with SPTBN1 (IntAct) [PMID 28877994]; SPTBN4 (BIND) [PMID 15910003]; SQSTM1 (IntAct) [PMID 28877994]; SRC (IntAct) [PMID 28877994]; SRCAP (IntAct) [PMID 24463511]; SRPK2 (BioGRID) [PMID 26167880]; SRRM2 (IntAct) [PMID 28877994]; SRRT (IntAct) [PMID 28877994]; SSBP1 (BioGRID) [PMID 24981860, 32877691]; SSR1 (IntAct) [PMID 28877994]; SSRP1 (IntAct/BioGRID) [PMID 21679440, 24463511, 35271311]; STAR (BIND) [PMID 15910003]; STAU1 (BioGRID) [PMID 30948266]; STIP1 (BioGRID) [PMID 33239621]; STK4 (IntAct) [PMID 23386615]; STOML2 (IntAct) [PMID 28877994]; STON2 (IntAct) [PMID 28877994]; SUMO2 (BioGRID) [PMID 19394292, 32786267]; SUPT16H (IntAct/BioGRID) [PMID 21679440, 24463511]; SUPT4H1 (HPRD) [PMID 12391174]; SUPT5H (HPRD) [PMID 12391174]; SUZ12 (BioGRID) [PMID 24457600]; SYT8 (BIND) [PMID 15910003]; TAF1 (BIND) [PMID 12808131]; TARDBP (BioGRID) [PMID 20020773].
XRCC5 interacts with TBC1D17 (BIND) [PMID 15910003]; TBX20 (BioGRID) [PMID 35348274]; TBX3 (BioGRID) [PMID 27684187]; TBXA2R (BIND) [PMID 15910003]; TCF4 (HPRD) [PMID 17283121]; TCF7L2 (IntAct/BioGRID) [PMID 17283121, 27684187, 30833792]; TCN1 (BIND) [PMID 15910003]; TERF1 (BioGRID) [PMID 20811636]; TERF2 (BioGRID) [PMID 15100233, 20811636]; TERF2IP (IntAct/BioGRID/HPRD) [PMID 15100233, 15383534, 35831314]; TERT (BioGRID/HPRD) [PMID 12377759, 21855630]; TEX101 (IntAct/BioGRID) [PMID 30097533]; TFAP2A (BioGRID) [PMID 19906305]; TFAP4 (BioGRID) [PMID 22939629]; TFCP2 (IntAct) [PMID 20195357]; TFG (HPRD) [PMID 16212417]; TFPT (BIND) [PMID 15910003]; TGFB1 (BIND) [PMID 15910003]; TGM2 (HPRD) [PMID 16212417]; THRA (BioGRID) [PMID 17242407]; THRB (BioGRID) [PMID 17242407]; TIPARP (BioGRID) [PMID 35439318]; TLX1 (IntAct/BioGRID) [PMID 35140242]; TMEM41B (BIND) [PMID 15910003]; TMPO (IntAct/BioGRID) [PMID 21679440, 28902428].
XRCC5 interacts with TMPRSS11B (BioGRID) [PMID 34709727]; TNFRSF10B (BIND) [PMID 15910003]; TNIP2 (BioGRID) [PMID 27609421]; TONSL (IntAct/BioGRID) [PMID 21113133]; TOP1 (IntAct/BioGRID/HPRD) [PMID 12519782, 15640154, 17158748, 21679440, 28415827, 35271311 and 1 more]; TOP2A (IntAct/BioGRID) [PMID 12393188, 20085707, 35271311]; TOP2B (HPRD) [PMID 12393188, 19303849]; TOP3B (BioGRID) [PMID 34709727]; TP53 (BioGRID) [PMID 32807901]; TP53BP1 (BioGRID) [PMID 22990118, 35831314]; TP53INP1 (BIND) [PMID 15910003]; TPR (BioGRID) [PMID 35831314]; TPT1 (IntAct/DIP/BioGRID) [PMID 22451927]; TRIM24 (BioGRID) [PMID 35803934]; TRIM25 (BioGRID) [PMID 29117863, 35331835]; TRIM28 (BioGRID) [PMID 35031618, 35831314]; TRIM33 (BioGRID) [PMID 36261009]; TRIM37 (BioGRID) [PMID 33194618]; TRIM5 (BIND) [PMID 15910003]; TRIM55 (BIND) [PMID 15910003]; TRIM6 (BIND) [PMID 15910003]; TRIM67 (BioGRID) [PMID 36215168]; TRMT1 (BioGRID) [PMID 22863883]; TRRAP (IntAct) [PMID 24463511]; TSEN34 (BIND) [PMID 15910003].
XRCC5 interacts with TSPAN32 (BIND) [PMID 15910003]; TTYH1 (BIND) [PMID 15910003]; TXLNA (BioGRID) [PMID 35831314]; TYK2 (BioGRID/HPRD) [PMID 10673353]; UBA52 (DIP) [PMID 22266820]; UBB (DIP) [PMID 22266820]; UBC (IntAct/DIP/BioGRID) [PMID 22266820, 26774286]; UBE2I (BioGRID) [PMID 15561718]; UBE2M (BioGRID) [PMID 28581483]; UBE2S (BioGRID) [PMID 27593939]; UBE2T (BioGRID) [PMID 32491994]; UBQLN2 (BioGRID) [PMID 30442662]; UCHL3 (BioGRID) [PMID 30559450]; UFL1 (BioGRID) [PMID 32807901]; UHRF1 (BioGRID) [PMID 28803780]; UHRF2 (BioGRID) [PMID 27129234, 34111398]; UPF1 (BioGRID) [PMID 35831314]; USF1 (IntAct/BioGRID/HPRD) [PMID 19303849]; USP11 (BioGRID) [PMID 28040451, 33567341]; USP14 (BioGRID) [PMID 31740976]; USP5 (BioGRID) [PMID 35831314]; USP53 (BioGRID) [PMID 35654790]; UVRAG (BIND) [PMID 15910003]; VAV1 (BioGRID/HPRD) [PMID 10673353]; VCAM1 (IntAct/BioGRID) [PMID 19738201, 22623428].
XRCC5 interacts with VCP (BioGRID) [PMID 35562734]; VDAC1 (IntAct/BioGRID) [PMID 29128334]; VHL (BioGRID) [PMID 21942715]; VIRMA (BioGRID) [PMID 29507755]; VPS33A (BioGRID) [PMID 29778605]; VPS72 (IntAct) [PMID 24463511]; VRK1 (BioGRID) [PMID 28927264]; VRK3 (BioGRID) [PMID 28927264]; VTA1 (BioGRID) [PMID 35831314]; WDR5 (BioGRID) [PMID 33022573]; WDR76 (BioGRID) [PMID 25817432, 27248496, 31353912]; WDR77 (HPRD) [PMID 17158748]; WEE1 (BIND) [PMID 15910003]; WRN (IntAct/BioGRID/HPRD) [PMID 10783163, 10880505, 11328876, 12177300, 12937274, 14734561 and 2 more]; WWP1 (IntAct/BioGRID) [PMID 26496610]; WWP2 (BioGRID) [PMID 31048545]; XAB2 (BIND) [PMID 15910003]; XPC (IntAct/BioGRID) [PMID 34591612]; XPO1 (BioGRID) [PMID 35831314]; XRCC4 (IntAct/BioGRID/HPRD) [PMID 10757784, 15520013, 26774286, 31548606, 35831314]; XRCC6 (BIND/IntAct/DIP/BioGRID/HPRD) [PMID 7699019, 9488450, 9488451, 9813006, 10207052, 10219089 and 59 more]; YAF2 (BioGRID) [PMID 27684187]; YAP1 (BioGRID) [PMID 25796446]; YARS1 (BioGRID) [PMID 22939629]; YBX1 (IntAct) [PMID 25497084].
XRCC5 interacts with YEATS4 (IntAct) [PMID 24463511]; YWHAB (BioGRID) [PMID 35831314]; YY1 (BioGRID) [PMID 15367688, 35831314]; ZBTB18 (IntAct) [PMID 35800763]; ZBTB38 (BioGRID) [PMID 29490077]; ZBTB7A (BioGRID) [PMID 26446488]; ZC3H18 (BioGRID) [PMID 29298432]; ZDHHC5 (IntAct) [PMID 31402609]; ZEB1 (BioGRID) [PMID 34462429]; ZFAT (BIND) [PMID 15910003]; ZNF263 (BioGRID) [PMID 32051553]; ZNF302 (BIND) [PMID 15910003]; ZNF610 (BIND) [PMID 15910003]; ZNF613 (BIND) [PMID 15910003]; ZNF746 (BioGRID) [PMID 25315684]; ZNF880 (BIND) [PMID 15910003]; ZNHIT1 (IntAct) [PMID 24463511]; ZPR1 (BIND) [PMID 15910003]; ZRANB1 (IntAct/BioGRID) [PMID 32296183, 35944360]; ZZEF1 (IntAct/BioGRID) [PMID 26496610].
XRCC5 is in a complex with ADAR (CORUM) [PMID 15723802]; DEAF1 (CORUM) [PMID 22442688]; DHX9 (CORUM) [PMID 15723802]; DTNBP1 (CORUM) [PMID 19142223]; EIF2S1 (CORUM) [PMID 9442054]; EIF2S2 (CORUM) [PMID 9442054]; EIF2S3 (CORUM) [PMID 9442054]; HDLBP (CORUM) [PMID 15723802]; HEXIM1 (CORUM) [PMID 28712728]; ILF2 (CORUM) [PMID 9442054]; ILF3 (CORUM) [PMID 9442054]; LIG4 (CORUM) [PMID 11809878]; MATR3 (CORUM) [PMID 28712728]; MDC1 (CORUM) [PMID 15377652]; MRE11 (CORUM) [PMID 11809878, 15100233, 15383534]; NAA15 (CORUM) [PMID 12145306]; NBN (CORUM) [PMID 11809878]; NCOA6 (CORUM) [PMID 12519782]; NONO (CORUM) [PMID 28712728]; ORC2 (CORUM) [PMID 15910003]; ORC3 (CORUM) [PMID 15910003]; ORC4 (CORUM) [PMID 15910003]; ORC6 (CORUM) [PMID 15910003]; PARP1 (CORUM) [PMID 12519782, 14734561, 15100233]; PCNA (CORUM) [PMID 11239001].
XRCC5 is in a complex with PRKDC (CORUM) [PMID 1465419, 8422676, 8486698, 9442054, 12519782, 15377652 and 4 more]; PSPC1 (CORUM) [PMID 28712728]; RAD50 (CORUM) [PMID 11809878, 15100233, 15383534]; RBM14 (CORUM) [PMID 28712728]; RPA1 (CORUM) [PMID 15856006]; RPA2 (CORUM) [PMID 15856006]; SFPQ (CORUM) [PMID 28712728]; TERF2 (CORUM) [PMID 10984620, 15100233, 15383534]; TERF2IP (CORUM) [PMID 15100233, 15383534]; TINF2 (CORUM) [PMID 15383534]; TP53BP1 (CORUM) [PMID 15856006]; WRN (CORUM) [PMID 10783163, 14734561]; XRCC4 (CORUM) [PMID 11809878]; XRCC6 (IntAct/CORUM) [PMID 1465419, 8422676, 8486698, 9442054, 10783163, 10984620 and 18 more]; YY1 (CORUM) [PMID 15367688].